Organism: Homo sapiens
Source: Human Phenotype Ontology gene annotations

Genes with this phenotype in their diseases (1):
- SACS (sacsin molecular chaperone): Charlevoix-Saguenay spastic ataxia (OMIM:270550, 8/8)

Phenotype: Pontine T2 hypointensity
A darker than expected T2 signal on magnetic resonance imaging (MRI) of the pons.
Identifier: HP:4000169
Parent terms: is a Abnormal pons morphology
